Organism: Mus musculus
Source: Gene Ontology annotations
Aspect: molecular function
Evidence codes: EXP inferred from experiment; IBA biological aspect of ancestor; IDA direct assay; IEA electronic annotation; IMP mutant phenotype; ISO sequence orthology

Genes annotated directly (10):
- Tpgs1 (tubulin polyglutamylase complex subunit 1): enables, IDA PMID:17360631; IBA
- Ttll1 (tubulin tyrosine ligase-like 1): enables, EXP PMID:15890843; IDA (occurs in pyramidal neuron; occurs in cerebellum Purkinje cell layer) PMID:30420556; IBA; IEA; 1 more
- Ttll11 (tubulin tyrosine ligase-like family, member 11): enables, IDA PMID:17499049; IDA PMID:20530212; IBA; IEA
- Ttll13 (tubulin tyrosine ligase-like family, member 13): enables, IDA PMID:17499049; IBA; IEA; ISO
- Ttll2 (tubulin tyrosine ligase-like family, member 2): enables, IBA; IEA
- Ttll4 (tubulin tyrosine ligase-like family, member 4): enables, IDA PMID:17499049; IDA PMID:21074048; IBA; IEA
- Ttll5 (tubulin tyrosine ligase-like family, member 5): enables, IDA PMID:17499049; IBA; IEA
- Ttll6 (tubulin tyrosine ligase-like family, member 6): enables, IDA PMID:17499049; IDA PMID:20530212; IDA PMID:21074048; IDA PMID:32747782; 2 more
- Ttll7 (tubulin tyrosine ligase-like family, member 7): enables, IMP PMID:16901895; IDA PMID:17499049; IDA PMID:19152315; IBA; 2 more
- Ttll9 (tubulin tyrosine ligase-like family, member 9): enables, IDA PMID:27257088; IBA; IEA

GO term: tubulin-glutamic acid ligase activity
Catalysis of the posttranslational transfer of one or more glutamate residues to the gamma-carboxyl group(s) of one or more specific glutamate residues on a tubulin molecule.
Identifier: GO:0070740
Synonyms: tubulin glutamylase activity; tubulin-glutamate ligase activity
Parent terms: is a protein-glutamic acid ligase activity
